Akodon serrensis: curated Gene Ontology annotations
Source: UniProt-GOA
Evidence codes: ISS sequence or structural similarity

mitochondrial inner membrane (cellular component, GO:0005743)
- MT-CYB (Cytochrome b): located in, ISS
